# integrin alpha7-beta1 complex

Organism: Sus scrofa
Source: Gene Ontology annotations
Aspect: cellular component
Evidence codes: IEA electronic annotation

An integrin complex that comprises one alpha7 subunit and one beta1 subunit.

Genes annotated directly (1):
- ITGB1 (integrin subunit beta 1): part of, IEA

Identifier: GO:0034677
Synonyms: alpha7-beta1 integrin complex
Parent terms: is a integrin complex
